20564080-Table3
Homo sapiens, Harmonizome dataset GeneSigDB Published Gene Signatures

Study: PMID:20564080
Link: http://genesigdb.org/genesigdb/signaturedetail.jsp?signatureId=20564080-Table3
Set type: PubMedID
Association: gene-PubMedID associations by PubMedID of publication reporting gene signature
Measurement: association by data aggregation

Genes (48):
ABL1 BLK BMP2K CAMK4 CAMKK1 CDC7 CDK14 CDK18 CDK19 CHEK1 CILK1 CIT CRIM1 CSNK1G1 EPHB6 FGFR1 FLT3 FYN GRK3 GSK3B ILK ITK JAK3 LCK LTK
MAP3K13 MAP3K5 MAPK6 MAPK8 MAPKAPK2 MERTK MYLK PALLD PBK PDIK1L PRKCE PRKCQ PRKCZ PRKD3 RYK SRPK2 STK17A STK38 STK39 TNIK TNK2 TRIO ZAP70
